all-trans retinol 3,4-desaturase activity
Homo sapiens, Gene Ontology annotations

Catalysis of the reaction: all-trans-retinol + 2 H+ + O2 + 2 reduced [adrenodoxin] = all-trans-3,4-didehydro retinol + 2 H2O + 2 oxidized [adrenodoxin].

Identifier: GO:0061896
Parent terms: is a oxidoreductase activity, acting on paired donors, with incorporation or reduction of molecular oxygen
Aspect: molecular function
Evidence codes: IBA biological aspect of ancestor; IDA direct assay; IEA electronic annotation

Genes annotated directly (1):
- CYP27C1 (cytochrome P450 family 27 subfamily C member 1): enables, IDA PMID:27059013; IDA PMID:28701464; IBA; IEA
